Submucous cleft of hard palate
Homo sapiens, Enrichr library DisGeNET

Set type: genes associated with a disease
Resource: https://www.disgenet.org

Genes (21):
AMER1 BCOR BRAF CDH11 DHCR24 GRHL3 HYAL1 HYLS1 KAT6B KIF7 LIG4 LMNA NSUN2 PIEZO2 RNU4ATAC SIX3 TBX22 TCTN3 TP63 UBB ZMPSTE24
